GO term: 2-polyprenyl-6-hydroxyphenol methylase activity
Species: Pseudomonas aeruginosa PAO1
Database: Gene Ontology annotations
Description: Catalysis of the reaction: a 3-(all-trans-polyprenyl)benzene-1,2-diol + S-adenosyl-L-methionine = a 2-methoxy-6-(all-trans-polyprenyl)phenol + H+ + S-adenosyl-L-homocysteine.
Identifier: GO:0102208
Parent terms: is a methyltransferase activity
Aspect: molecular function
Evidence codes: IEA electronic annotation

Genes annotated directly (1):
- ubiG (ubiquinone biosynthesis O-methyltransferase): enables, IEA
